prothoracic episternum
Drosophila melanogaster, FlyBase phenotype annotations (phenotypic class, or the anatomical structure affected)

A sclerite, lacking bristles, that is located anterior to the epimerom and adjacent to the prothoracic coxa and sternum. It develops from the prothoracic leg disc.

Identifier: FBbt:00004566
Synonyms: proepisternum; propleurum
Parent terms: is a episternum; is a ventral ectoderm derivative; part of prothoracic pleurum

Genes whose perturbation gives this phenotype (1):
- Antp (Antennapedia): Antp<Hu> PMID:17249041
